FAIM2 (Homo sapiens): relations recorded in curated interaction databases

FAIM2 interacts with BCL2 (BioGRID) [PMID 26582200]; BCL2L1 (BioGRID) [PMID 26582200]; EPN2 (IntAct/BioGRID) [PMID 32296183]; FAS (BioGRID/HPRD) [PMID 10535980]; GGT6 (IntAct/BioGRID) [PMID 32296183]; HNF4A (BIND) [PMID 14988562]; LGALS7 (BioGRID) [PMID 33961781]; LGALS7B (BioGRID) [PMID 33961781]; NEDD4 (BioGRID) [PMID 33961781]; SLC22A2 (BioGRID) [PMID 31318583]; STK11 (IntAct/BioGRID) [PMID 25640309]; TRIM21 (BioGRID) [PMID 26398169].